Organism: Homo sapiens
Source: Harmonizome dataset Pathway Commons Protein-Protein Interactions
Set type: interacting protein
Association: protein-protein associations from low-throughput or high-throughput protein-protein interaction data
Measurement: association by data aggregation

Genes (10):
- SUMO2 (small ubiquitin like modifier 2)
- CDK20 (cyclin dependent kinase 20)
- USF1 (upstream transcription factor 1)
- SMAD3 (SMAD family member 3)
- PIAS2 (protein inhibitor of activated STAT 2)
- HDAC3 (histone deacetylase 3)
- SMAD2 (SMAD family member 2)
- ABL1 (ABL proto-oncogene 1, non-receptor tyrosine kinase)
- EXOSC4 (exosome component 4)
- UBC (ubiquitin C)

Gene list: GTF2IRD1
GTF2I repeat domain containing 1. The protein encoded by this gene contains five GTF2I-like repeats and each repeat possesses a potential helix-loop-helix (HLH) motif. It may have the ability to interact with other HLH-proteins and function as a transcription factor or as a positive transcriptional regulator under the control of Retinoblastoma protein. This gene plays a role in craniofacial and cognitive development and mutations have been associated with Williams-Beuren syndrome, a multisystem developmental disorder caused by deletion of multiple genes at 7q11.23. Alternative splicing results in multiple transcript variants. [provided by RefSeq, Nov 2010] (NCBI Entrez Gene Database, 9569)
Link: http://www.ncbi.nlm.nih.gov/gene/9569
